AC007163.6
Homo sapiens, miEAA, NPInter mature

microRNAs (6):
- hsa-miR-744-3p
- hsa-miR-4306
- hsa-miR-214-5p
- hsa-miR-185-3p
- hsa-miR-4644
- hsa-miR-152-3p
